Organism: Saccharomyces cerevisiae S288C
Source: Gene Ontology annotations
Aspect: biological process
Evidence codes: IMP mutant phenotype

Genes annotated directly (1):
- OPT2 (Opt2p): involved in, IMP PMID:25359886

GO term: positive regulation of monopolar cell growth
Any process that activates or increases the frequency, rate or extent of monopolar cell growth, polarized growth from one end of a cell.
Identifier: GO:0051515
Synonyms: up regulation of monopolar cell growth; up-regulation of monopolar cell growth; upregulation of monopolar cell growth
Parent terms: is a positive regulation of unidimensional cell growth; is a regulation of monopolar cell growth
Regulates: positively regulates monopolar cell growth
